NR3C1 (human)
Homo sapiens, Enrichr library TRANSFAC and JASPAR PWMs

Set type: genes with a predicted binding motif of a transcription factor near the promoter
Resource: http://jaspar.genereg.net/html/DOWNLOAD/

Genes (1590):
DAPP1 LIX1L LHX4 ADAM8 VOPP1 IFIH1 GRN PSEN2 WDR6 BTBD19 FGF3 NEFH AHCYL1 KRABD4 STPG1 CHRNB1 KRT8 PSG9 EIF3E PHLDB2 CYB5R3 MANBAL OMA1 BPIFB1 LONRF2
DMAC2L PSMD5 RARS2 RGS19 TSPAN17 TBX4 MRPL55 KRTAP2-4 CHURC1 RXRB HOGA1 MON1A PPM1B DDN CTSK ENGASE FOXE3 RINL DUSP7 WDR45B NPAP1 NOD2 PLS3 AJUBA PRKAR1B
BSDC1 FSIP1 LRRTM2 MELTF CDA CFAP263 PKD2L1 UBTF AMELY FXYD5 TNNT3 LINC01587 NDRG2 AGR3 ZNF214 STRN CASD1 CLNS1A EIF2D COPS3 ABI3BP CLEC3B TMEM234 ARHGEF12 PTK2B
NSUN6 ADAMTS2 FRMD3 CCNF ZDHHC11 ARHGEF9 MOB3C GRB10 OFD1 CCNB3 CORO7-PAM16 SCNN1A SLCO2B1 KRT72 PLCE1 FTHL17 RALGAPB PTOV1 PSG7 GRB14 GCM1 TRIM31 KNG1 SPATA32 MAGED4
PSG6 KCNIP3 PPP5C SLC17A3 RCC2 LHFPL2 PHLDB1 TSNARE1 SNX17 LHX9 TAB1 SQSTM1 MSANTD1 MROH8 BRI3 UEVLD CLIC5 CTXN3 DISP1 SLC26A9 MIER3 FSCN2 CLDN19 AP2M1 EGFLAM
S1PR5 SDHAF1 SLC45A4 FAS EIF4A3 SSH3 NR2E3 MTHFS RNASE11 CCT7 REPIN1 VWA1 PIGV ITGA7 GRK4 UNC80 UNC45A DDR2 RARG CRH HOOK3 LRATD2 GLB1 ELAVL2 CS
HSD11B2 AKT1S1 SH2D6 PRF1 PDLIM3 LIMS2 SF3B4 EFNB1 FAM221B PACSIN1 USP6 IFT74 PBRM1 NSMF EEF1B2 CCL19 RNASE3 TRMT44 LTO1 GPD1L RHEX ZNF81 KSR2 GRIP1 RCAN1
SFT2D2 DNAJB8 DALRD3 PCNX2 IL19 CSNK1E TPT1 VNN2 ISCA1 FAM227B SIAH3 MKNK2 DNAH8 CEP83 GPR68 USE1 TP53I11 CUBN ANKMY2 SPAG11B SLIRP-OT1 MAL KLHL30 CCL4L2 AXL
RGS17 HLA-F FAM9B IFI44 TCP10L3 COL9A2 CD160 CORO7 RALY C1QTNF5 ACIN1 PRG3 CYP2A7 HOMER3 PALMD WNT6 RPUSD1 MBD3L3 MPG CGB2 TLR5 SLC35D2 SC5D SUPT6H WDR88
ADPRH MTX1 UBR4 SYTL4 SUN2 DOCK7 SPATC1 GPR173 FNDC5 DUSP21 RASGRF1 ZNF141 GLRX SNRPB CENPT SAMTOR PSG5 ATP1B1 HDDC3 SFTA2 TUB ISCU C1R CGB8 NR5A1
NTAN1 CLSTN1 MRPL3 CMIP PTAFR PGLYRP2 CLUL1 FSCN1 MS4A1 CCDC175 GGT5 GJB1 RAB41 TBCK APBB3 KCNF1 KLHDC9 GFI1 USF1 AVPI1 HLA-DRA TMEM26 PITPNM1 CDK19 DYNLT4
C8G SNX11 VSIG8 SLC13A2 ZBTB22 DDX53 CHST3 MYMK IHO1 NRTN KMT2E PRNP CST2 SLC4A4 BLVRA PRAM1 KRT74 GCOM1 SSR2 MIF RGL3 CALN1 EXOC1 ZNF655 FAM153B
CD38 CBLN3 TOP1MT TESPA1 VSIR DIPK2B AMY1A DTNA PTH2 MAP2K3 SCN4B RAX TBCB GNRH2 NRXN3 FYTTD1 RAPH1 S100A5 IRAG1 LOC100533997 SSTR4 CALML3 OBP2A NGEF CCAR1
KCNS2 FITM1 ACE GRIK5 KLRC1 POM121L12 KLF6 TSEN15 HTR3A EDC4 EXOC3-AS1 IBA57 RMDN2 MGAT5B XDH SNCG PSG8 PAPOLB NKX3-1 CRK RETREG2 TMEM184A SMOC1 GUCY1A1 P2RX4
STPG2 PDE2A EVPLL GMPPA PTGDS OSGEPL1 SHROOM1 GABRE IL22RA2 CADM4 MBD3L4 GNAT1 NOAZFP BLNK SIN3A HHATL HRNR ATPAF1 SYVN1 SPACA3 ADAM30 ANXA5 MYH7 RASSF10 ICAM4
KRT18 NIPAL3 LRRC26 LACC1 IL18 ZNF678 IFNA14 LRP12 C2orf81 CD1A KRT5 SCAMP5 NFASC HGH1 OR3A2 SLC30A9 RAB33B PIGW PLAC4 SERPINF2 SLC35A4 MYADML2 PLPPR1 SPATA4 TCP10L2
EEIG1 MARK2 MYO1D MKX ZSCAN25 CST6 B9D1 ACTC1 GPR17 RANGAP1 SYNJ1 KRT71 ACP2 KRTAP17-1 EBI3 TNK1 GNRHR NR1I2 MBOAT4 CMTR1 MUSK KRT6C PLXNB2 OR51E1 RFPL3
KIFC3 NCAM2 GALP GAL CAPN14 TMEM176B SSNA1 ANKRD2 ZFAND4 CRIP1 CD200R1L COL17A1 ZNF292 KRTAP21-3 CT55 RUVBL2 ALX3 ZNF574 CRYBA1 INS-IGF2 CD79B CR2 MLC1 ZNF106 CYP2E1
SDSL STARD5 GAGE2A ZNF414 CEACAM5 KDM4A SPDYE1 ZNF791 CHURC1-FNTB TNNI3K IGDCC4 CDKN1A FRAS1 KCNH2 MRPS12 MITF SERINC3 BFSP2 ALDH3B1 SYNPO2 FGL1 TGM1 BRPF3 FKBP6 BMP4
RAB28 AKR1D1 RSPO4 ARHGEF35 FRMD1 ABR ALPG MAP4K5 TRIB2 HSPA14 NPAS4 CFAP57 WDR83OS PTS R3HCC1L ZNF470 MFN2 ASIC3 CNIH2 PUM3 ARHGEF6 HLCS CATSPERB RAB9B AMY2A
NIPSNAP2 MFNG PAPLN MED7 RCL1 CASQ1 MARCHF11 ERMN PHLDA1 LDLRAP1 LSP1 PDE4D KRTAP5-6 KLK15 TMEM208 SIX6 TTLL7 STX1B IQCK P2RY2 PGCKA1 IGFALS BEX2 ST18 KLHL7
WNT4 P4HA3 SHANK2 SELENOO FHL2 IP6K3 BIRC7 IRF4 RXFP1 TMEM151A SPATA7 ADAMTS6 ZNF671 DNASE1L2 DTNB ZNF668 CLDN14 SP140 DNPEP ANGPT4 TDRD12 OBSCN PIK3R1 FRMPD2 MAGEA2B
GDPD4 DYNC1I2 AADACL3 SMPDL3A FBXW11 EXOC7 EXOSC4 C1QTNF1 GPANK1 DNAJB3P CEACAM4 CCL4L1 ZNF185 TYK2 MPDU1 PRKD2 SCG3 OXCT2 MGAM SLC51A NPS CACNA2D4 GABBR2 GUCA1A IER5
HAO2 SAMD9 DAB1 ZGLP1 PPFIA4 TLCD3B KCNJ10 ITIH3 DEGS2 NFKBIB AIRE STXBP3 ACADM LOC100288797 OR10H2 RGS10 ANGPTL7 TLR4 ADH1B SLC6A14 PHRF1 APBB1 WFS1 PRSS3 SLC35B1
TRPM5 SVIL ANXA9 PSG4 SLC4A5 BFAR PLA2R1 SYNE4 ZNF613 SCRIB QRFPR CA14 P2RX3 CHN2 CD46 SPEF2 STK40 COL28A1 PPRC1 GPRIN1 CHRNE BLTP2 SLC6A20 TLR9 SHISA4
KLHL33 GSTZ1 PTPN6 LILRA4 TBXA2R ARMCX5 UCP3 UBE2T EEF1D ASPN GJB6 EML1 KHDC1L NMS SMAD3 PTH2R CCER1 LIPF MDH1 SPOCK2 CRX GAPDH LRTM2 WFDC5 SLAMF8
SLC2A9 ASB2 PLEKHN1 TP73 OBP2B SLC39A11 MT2A LZTR1 CACNB4 SPATA46 NT5E SERPINA7 THUMPD2 FUT7 GPRIN2 FGFR2 MAGEA11 SPHK2 ADAMTSL2 SNRPB2 SLC6A1 CARD10 SERPINA1 HCRTR1 VNN1
CIMAP1C MS4A8 LCE2D CENPF KRT85 CYTH1 SLC22A4 UMOD KRT73 UBE2L6 MYL10 CIBAR1 SHC1 SIGLEC6 RIOX1 AFP ZNF232 C10orf55 CSF3 EPPK1 MEST CSRP1 SLC2A1 KCNK1 LETMD1
TMEM150A C1orf226 HBG1 C4B KCNIP2 NEDD8 CSTF2 BTK EDN2 GHRL FAM3D CDH26 CAPN3 DGKQ GARIN1B RPP21 AHDC1 SH3BP5 KIRREL3 GUCA2A RAPGEF1 TMEM212 SSTR3 C8orf82 ID3
DNAAF5 ZNF621 PPP1R1B SAP25 MATR3 ZNF420 PTPRE SLC8A1 MEI1 SLC1A6 STOML1 FGF1 RFT1 DBNL NAGA CSTPP1 DNAJB2 MUC4 KRT78 SEMA3B PIP ZNF18 AGGF1 CEACAM7 SMAD2
BMX NKX2-3 CD226 CLEC18B MROH7 ITGAE SEPTIN4 ARHGEF7 ARPP21 GP9 PSAPL1 PDCD2 PSG1 THAP4 FKBP11 DBNDD1 NDNF USH1G SP100 TRIM42 CD300C SAMD9L ARB2A DAPK2 CHIC2
SYT15 ZNF146 CD163 EIF5A SLC35B2 MAGEB4 EDEM3 NOXO1 NEDD9 NDUFS8 PC IKBKE ACSL1 CALU SOBP PAX6 ASB13 PIAS1 GORASP2 TIPARP GRAMD2B PRSS36 CD53 BTBD16 B2M
PPP1R10 UBQLNL HIBCH KCNK7 RGR LSM4 PAG1 SPATA8 ITK AGTRAP ADCK2 EGF LRRC59 SERPINA3 SRI GUCY1A2 PRRX2 PITX1 RBMX2 CAPN11 CPTP DNAH9 CNGA3 IL17A AIMP1
TMPRSS6 BZW1 CSF1R GAS6 IL17C EED VPS4B TMT1A SMARCD1 HRC ANP32E LIMK2 TADA3 ZBTB9 IL12A NUTM2G MAG SLC12A3 ANKRD33B SPIN1 DNMT3B DAW1 KLHL40 PLA2G4A GAB4
F2R TMC7 B4GALT3 SEC23A PIWIL4 FABP6 RAB20 PCDHAC1 GPD1 EIF4G3 CPSF6 PIP4P1 IGFL1 PWWP2B CDK14 RENBP KCNN4 FAM194C SEMA3E ACTG2 TINAGL1 RPL27A FBXO40 PALLD EVC
MYOZ3 PRKCQ CUZD1 CTAG1B TRMU MPZ ANKFY1 A1BG UBE2A CSTF1 ATP6V0C IGSF21 KIF23 PLEKHG5 AMY1C SH2D4A IL18BP CHAT MAB21L4 ARMCX6 CHRNB4 SLC7A13 ATG3 ZFR EXO1
ODF2L AAR2 USP19 S100A2 FMNL3 SORBS3 CST1 ZNF700 KIAA0040 SLC30A4 NUF2 LYZL6 MIR1-1HG GGA1 SLC6A12 SLC25A22 TMEM250 FABP3 SNU13 NAPSA SLC16A13 ATXN7L1 EMSY BEND4 TTYH2
EPHB1 PROSER2 TRIM29 CLEC6A TBC1D17 COPE HAX1 ADGRA3 EPO PFDN5 AOC1 SPTB CDCP1 LORICRIN FXYD2 GPR162 APOBEC3A SENP2 SGCA TCEA3 KISS1 GAGE1 HCAR2 SLC6A13 FGF5
CCDC183 RSAD1 SLC25A51 CD2BP2 PNMT LIMA1 MTBP MAGEA10 PMCH TIMM13 KRT6A RPL29 C1RL TREM1 GRM6 SPDYE3 PAX8 BCAS2 BLOC1S5 KIF5C FREM1 PROP1 DDX39B HSD17B8 TFF2
RFNG MLYCD DMBT1 PIM1 MIDEAS UACA STH CTSW PCYT1B SRSF4 RDM1 MRPL9 KCNJ18 LCLAT1 CLEC7A CTAG2 ATOH8 ISX GORASP1 SP140L SMAD9 SLC29A1 GALE FMO4 TTC4
FLJ44635 PRR5L DOHH RNF40 CAV1 KIF3B ACOT11 SAA2 ENG GNGT2 ATP6V0E2 ZDHHC3 SEPTIN9 CCNB1IP1 EFCAB11 TNFSF11 CLDN8 GGTLC1 LAIR2 TRHR ZFP64 RBMS3 SLC17A7 PRSS37 WDR83
DNM1 TUT1 LCN12 TMEM9 LOC100329135 HLA-DQA1 RAB6B CEACAM8 FBXW12 STON1-GTF2A1L MTSS2 FUT3 AMDHD2 RNF180 NKAPD1 CKAP2L SPOCK1 ZNF764 ZNF362 PANK1 GDF2 DSEL NOS1AP WDPCP FBLN7
SAMD12 MRGPRX3 INS PPP2R2B NEDD8-MDP1 NFKBIL1 PSG3 PLA2G4B CACNA2D2 SPO11 GPX2 SFT2D3 ZCCHC24 GPR78 TUBD1 LRGUK VAV2 PRMT8 CST9L ZNF454 TMEM100 PLEKHG4B CYP2C9 CMPK1 LINC02872
PML TACC3 IL36R BPGM SUSD1 ZNF770 MMP3 SMCP EWSR1 CAPN6 GLB1L STEAP2 MFAP1 PRSS56 PDE6D IGFN1 CCL4 TMEM47 UGT1A1 LIMK1 KCNJ4 NUBPL CRABP1 MX2 MARCO
GABRR2 ZNF513 LYPD1 THEM6 CES4A RPS6KA4 MCM9 WNT7B ARHGEF39 IMPDH1 GOSR2 ESR1 FBXO46 PCGF1 GPX5 STK16 LRTM1 LANCL2 PEBP4 TMIE SYTL1 SLC25A13 RAB3GAP1 STYXL1 POC1A
DPH1 OTOP2 ANGPTL5 DGCR6L MIPEP ADAMTSL4 ITGBL1 AKR7A2 LENEP RORC RNF186 NOL10 PTPN4 MAST2 RTL8A HOXA13 SHOC1 EMILIN2 PGPEP1L REG1B CD81 NFE2 ARPC1B GP1BB ZNF676
NAV2 ADCY6 ZNF606 CRYGC BCKDK MCOLN3 APP CFAP91 ITM2C ME2 ACYP1 LTAP1 PCYOX1 IQCN SLC5A11 PPP2R3A SERPIND1 SMIM21 HTR1D KIDINS220 GEMIN7 RGS13 DLG3 RUNDC1 VPS72
FAM135B TMEM174 CTAG1A CIMIP2B ACOT7 BPIFA2 ACCS FAM229B PRKAG3 ELMO1 TGFB1 SULT1A4 HYPK HOXC11 ACACA SENP8 ITGB4 MED6 CX3CR1 KCNAB1 DNMBP ACTB PRDM13 COL6A6 ALDH1B1
C11orf21 CIAO2B PAPPA2 PPP2R2C CXCL8 ALDH3B2 ADGRD1 PPP1R16A ABI3 PDPK1 KRTAP10-10 ITGAX ACKR3 EVC2 SPDYE5 GAD1 H1-10 ZNF782 PXDNL ATP4A SCAMP1 LNPK CERS1 CHPT1 DUSP19
PSCA B3GNT1 ZDHHC4 WWTR1 OCA2 PMP22 ZNF181 IFI30 AQP9 RBM15B C22orf23 MUC20 S1PR4 COL9A1 EVPL AIG1 SNAI3 ATP6V1F LHX3 TMEM121 SLC47A2 NXT1 INSC CCNL2 TUBB1
SH2D3C SCOC ADSS2 SFTPB GRK1 APOE ST20 CSAD WNT9A DBH NELFE PARP8 RPS5 CAST HNRNPLL PCDH18 DCUN1D5 MSL3 SASH1 P2RY11 MYH6 OPA3 NOP14 FKBP5 LGI2
VAMP5 ZG16B ATP2A1 ST8SIA3 PILRA NEIL3 ATOX1 ALMS1 PALS1 CEACAM1 FAM216B P2RY14 ARHGAP45 TMEM41A XPNPEP2 DLEC1 SMIM3 MADD STX7 UNC13D AMY1B MAGED1 MAPKAPK2 CLDND1 MRI1
TMX1 SLC7A2 ARHGEF18 DGKD UBE2Q1 SLC27A1 TMEM229B LSAMP MBD3L5 MYOG PRKAA2 CCT5 MCF2L ODF1 TRIM23 CD72 RGS8 EDN3 SFMBT1 BTNL9 SH3BGRL TBC1D5 SHISAL2A ZNF718 CCL3
PLCH2 SPTBN5 HSD17B3 RHOU TPSG1 ATG4B GK MYH10 FOS MOCS2 KRTAP5-10 GRM2 RPL37 GDF1 LCAT TOR1AIP1 LINC02860 SLC9D1 SPAG11A UGT2A3 SLC66A2 NBEAL2 KCNJ14 IL17REL MAMDC4
MOCS1 C1orf115 CNTFR CFAP100 MAEA PPP1R12B ZNF540 KRT79 PSG11 INPP4B ARHGEF5 NDUFS2 DNMT3A FAM20B LTBP1 C4A ADH1A CGB3 POLDIP2 AQP7 PARN VIT AIFM3 ATP6V0A4 RNF112
ZP4 GARIN5A PFDN2 SNX19 ADGRL2 YJU2B DHRS3 GASK1A SERPING1 GCLM TIMM29 ATPSCKMT FABP2 ART1 SLC17A8 ERLIN1 GCNT2 FN1 PHACTR3 PRKX GPATCH4 CLDN1 NOTUM PKD2 PTPRN2
SOST KIAA1549 FHIT MLST8 TCP10L NRXN2 RGS3 MAGED4B EPHA1 DBF4 SERINC2 BTF3L4 REG3G SYAP1 ERG CLDN10 STON1 RGL4 SPRR2D CASTOR1 IQCF5 MTG2 LOXHD1 CD276 GALC
BCDIN3D HUS1 L3MBTL1 OPN3 TEX36 RNASE4 APOF MAFG SATB2 CARD9 AATF KLK12 NEMP2 LY6E CXCL6 DYNLL2 TSSK1B AMOTL2 C1orf198 IL37 TOX SPPL2C IL16 SULT1A3 CGB1
MFRP KLK11 ZC3H18 DECR1 PRRC2C PPP1R21 CSNK1D AFAP1 RGL1 CCNDBP1 UBE2J2 SIGLEC9 CYTL1 NUP42 ZSWIM7 MRM2 SCUBE2 XAF1 FBLN2 CYP2A13 COMT C1QL2 TREX1 ZNF296 MUSTN1
CPZ PPP3CC GNL3 CD3D NEUROD1 CYP2A6 DGKG CHST14 TEX10 IL36G UCN2 PYHIN1 PCDHAC2 EEPD1 DLX4 SH3KBP1 XK PPFIA3 EPS8L2 BRD8 GBA2 ZNF2 RRAGD KLHDC4 RASGEF1C
SLC4A1 ANG RAD51B UROC1 AEBP1 HACL2 OR2F1 CCDC154 MAPK12 B3GLCT ATP11AUN TRPC4AP MOG CACFD1 DHRS9 ISY1 ETV1 NOTCH4 NLRC5 KRTAP10-2 DDIT4L HNRNPA1 MED22 SLC6A17 NBAS
TWIST2 MINK1 CDKL2 SIRT7 RAMP2 ABCC11 RASSF6 UBR2 MTA1 SLC27A2 ARHGEF4 MAST4 CSAG1 DUSP12 PLXDC1 KCNAB2 PLEKHA4 SIGLEC14 RNASE2 RAB26 TMEM132B FHL5 ZNF595 SLC34A3 PSG2
ABHD10 KLKB1 MGMT NFKBIZ CDHR5 CIMAP1A BEAN1 ATP6V1C2 MTMR1 FOXJ1 KRTAP5-7 MYBBP1A HCAR3 STK32C MMADHC SLC22A2 MMRN2 RBPJ TM4SF19 OR2S2 IFI16 IL32 ADSS1 MTERF3 PSORS1C2
GAMT TBC1D1 CCDC12 LOC647310 PDCL3 LEMD3 PACC1 SYNPR MUC2 ABCB9 PDE4DIP ZNF596 CLDN23 DLG1 GRAMD4
